purine ribonucleotide salvage
Rattus norvegicus, Gene Ontology annotations

Any process which produces a purine ribonucleotide from derivatives of it, without de novo synthesis.

Identifier: GO:0106380
Parent terms: is a purine ribonucleotide biosynthetic process; is a purine nucleotide salvage
Child terms with annotated genes: GMP salvage (7); IMP salvage (5); AMP salvage (7)
Aspect: biological process
Evidence codes: IEA electronic annotation

Genes annotated directly (1):
- Ampd2 (adenosine monophosphate deaminase 2): involved in, IEA

Further genes annotated to more specific terms (10):
- Aprt (adenine phosphoribosyl transferase)
- Ampd3 (adenosine monophosphate deaminase 3)
- Adss1 (adenylosuccinate synthase 1)
- Ampd1 (adenosine monophosphate deaminase 1)
- Hprt1 (hypoxanthine phosphoribosyltransferase 1)
- Adsl (adenylosuccinate lyase)
- Ada (adenosine deaminase)
- Adk (adenosine kinase)
- Gmps (guanosine monophosphate synthase)
- Adss2 (adenylosuccinate synthase 2)
